Disease: Normochromic anemia
Species: Homo sapiens
Database: DisGeNET, all sources
UMLS: C0235983
Class: Disease or Syndrome

Score 0.1 to 0.3 (8):
ALDOA, BPGM, HK1, LCAT, RPL15, TPI1, SF3B1, TET2

Score below 0.1, mostly text-mined (1):
EPO
